negative regulation of oxidative phosphorylation
Mus musculus, Gene Ontology annotations

Any process that decreases the frequency, rate or extent of the chemical reactions and pathways resulting in the phosphorylation of ADP to ATP that accompanies the oxidation of a metabolite through the operation of the respiratory chain. Oxidation of compounds establishes a proton gradient across the membrane, providing the energy for ATP synthesis.

Identifier: GO:0090324
Parent terms: is a regulation of oxidative phosphorylation; is a negative regulation of cellular respiration
Regulates: negatively regulates oxidative phosphorylation
Child terms with annotated genes: negative regulation of mitochondrial ATP synthesis coupled electron transport (3)
Aspect: biological process
Evidence codes: IEA electronic annotation; IMP mutant phenotype; ISO sequence orthology; ISS sequence or structural similarity

Genes annotated directly (8):
- Pde2a (phosphodiesterase 2A, cGMP-stimulated): involved in, IMP PMID:21724846
- Rhoa (ras homolog family member A): involved in, IMP PMID:25398325
- Tnf (tumor necrosis factor): involved in, ISO
- Ppif (peptidylprolyl isomerase F (cyclophilin F)): involved in, IMP PMID:21281446
- Apoc3 (apolipoprotein C-III): involved in, ISO
- Etfrf1 (electron transfer flavoprotein regulatory factor 1): involved in, IEA; ISS; ISO
- Actn3 (actinin alpha 3): involved in, IMP (occurs in fast muscle tissue) PMID:18178581; IMP (occurs in muscle organ) PMID:24234654
- Mlxipl (MLX interacting protein-like): involved in, IEA; ISO

Further genes annotated to more specific terms (3):
Fmc1, Dnajc15, Coxfa4l2
